JMJD1C (jumonji domain containing 1C) (part 2 of 3)
Homo sapiens, TFLink, small- and large-scale evidence

Targets, continued:
EIF4EBP3, EPN3, MATCAP1, ARMH3, POU2F1, ZC3H8, NTAQ1, TXNDC11, CDK18, XAF1, KLHDC9, CD74, THSD7A, NUS1, ZNF592, ZMYND19, ASB13, DUSP3, FEN1, PROKR1, ACY1, NT5M, PRND, TLX2, WASF2,
NUMBL, TBL2, S100A5, SENP6, TBC1D23, DOCK4, PRPF19, NWD1, PLAA, HSPH1, CAPN10, SCAMP5, POLD3, MRPL38, MATR3, LSM3, GMPS, ITGA6, WDR43, TRAF6, ZNF548, DRC1, GRIN3B, MCU, TMEM70,
TMEM272, KCNH6, MYG1, CUL4A, PRNP, ZNF671, ANXA11, CELA2A, GNAI2, SPRYD4, LMO4, NME7, H2BC4, GCLM, LSG1, DNAH7, VWA8, SURF6, TMEM267, EPB41L4A, ZBED8L, PLEKHA6, SHANK1, MECP2, PRKCSH,
CPB1, TMEM179B, CC2D1B, ERV3-1, PRR19, GPR137, OGFOD1, SLA2, CGAS, UBE2R2, DNAJC8, DHTKD1, MAPK1, CERS6, EEF1E1-BLOC1S5, XRCC2, SPCS1, P2RY11, YJU2B, NAF1, NICN1, MC5R, OTUD4, CFAP70, EIF4A3,
ATG2B, ATP1B3, ASCC3, TESK2, USP28, PPP1R3E, RNF41, EEF1B2, NR6A1, LRRC25, IFNA2, LRBA, SMO, RACGAP1, RUVBL2, WDR55, AHCTF1, SQLE, HIBADH, DTX3L, NFE2L3, PSTPIP2, AQP9, FBXO33, UQCRQ,
IRF1, GMEB1, AGPAT3, RPS6KB1, PIGG, ARMC6, FOXP4, AFG2B, SRD5A1, CSTB, PILRA, ACSL6, FGFBP3, SGO1, IRGQ, ZNF776, CAPNS1, NENF, CDC40, REXO5, NSUN7, GFM1, IDH1, HSPE1, CDK5R1,
ZBED5, SLC25A35, POLR3E, MACIR, TUBB4A, ZNF837, NF1, NRARP, KCNN4, RNF111, CANX, NXNL2, GRIK5, CEP78, HMCES, ANKRD52, MRPS33, RAB30, LYPD5, ACIN1, TP53BP2, IRAK4, PRPF6, RPS6, GNA12,
HEMK1, NSD3, MSANTD3, PBRM1, XTBD1, SYNGR1, FKBP14, HTATSF1, SCGB2B2, GBF1, GMDS, HEXIM1, SLC15A3, RBM6, L1TD1, POLDIP3, DDN, EIF2AK2, RPP14, TNFRSF1B, AGTRAP, BRI3, VPS11, CWC27, ARMC7,
GNAQ, PSME4, ATRIP, PBLD, ROGDI, GRSF1, RNASE10, TNIK, EML3, EFCAB14, AMIGO2, ORC5, ATP2A2, C9orf43, LLGL1, ZNF84, CCL7, CEP295, ACOD1, METTL13, ABHD17B, SPNS3, EFCAB13, LMAN2, DYRK2,
CEP164, BBIP1, ADAT3, SAYSD1, MED13L, ZNF580, PDCL3, CTSH, NOC4L, PADI3, CPOX, INTS7, ZNF700, SH2B3, NIPAL1, PDIK1L, SLU7, ARNT2, PIGV, RBM28, ARL14EP, SNX33, FBXO24, RSAD1, PSMA7,
ANKS1B, NCBP1, ZNF510, BRSK1, TSSK6, SLC39A9, PNKP, CCDC171, CARMIL2, UBE4B, SUPV3L1, CABLES2, ZNF324, ZNF184, KDM4A, LYPLA1, EPG5, USP4, DAZAP1, FTH1, ANXA2R, SSU72, TYW2, CA6, TUBGCP3,
ERRFI1, BTAF1, SIGLEC6, G3BP2, CHD7, RPL26, GRK3, DGKE, GET3, QRSL1, EBAG9, BRD8, EIF1AD, SULT1C2, ERCC8, RALA, CPSF6, DDX31, MGME1, ZBED6, CREBBP, PWWP2A, SLC25A30, FCER1G, MADD,
ZFYVE19, PTGDR2, VRTN, NSUN6, LPAR2, HELB, ASL, ZC3H6, KDM6A, SACK1G, STKLD1, DNAAF3, DNAI3, ZNF732, CDHR3, HDAC3, ATG4D, LRRC74B, ENC1, YWHAG, CCPG1, ACTB, NFS1, APOBEC3H, NKX3-2,
PI4K2B, CERS5, TOPBP1, WASHC2A, RPL13A, CTH, B4GALT5, FAM227A, TAFA3, HSD17B12, ZDHHC24, AMFR, CXorf65, C21orf91, TRAV14DV4, HECTD3, BRAP, SAFB, NPFF, NUSAP1, CHTF8, RPS23, FAM13A, ELF4, NDUFB8,
AK9, BRF1, TTLL7, P4HA3, ABCA2, BLOC1S5, SF3B4, TXNDC5, PTPN4, TGFB2, PTGER2, MKRN3, TSHZ1, TBCD, KRTDAP, SLC10A3, FSIP1, MRPL24, KIAA0930, CIRBP, SIGLEC10, STBD1, CPA3, CELSR3, WDR19,
LONP1, JAK2, ZC2HC1C, ANKRD13D, BBS4, APEH, ARHGAP12, SPDL1, RNPEPL1, GPATCH4, OGN, MRPL50, ABHD13, IWS1, TTLL1, FAM219A, TOR3A, MAMSTR, ZNF708, ETV3, DGKG, PLEKHG4, PATZ1, ZBTB21, PTPN7,
CAPS2, PDE3A, CACNA2D4, TPK1, C14orf119, ANXA5, NEDD8-MDP1, POLR1B, LCN6, TMEM11, NEK6, NIPAL2, CNOT1, RPL24, RBM12, RFWD3, KLF15, TMEM214, ITGB2, NCOA1, UBE2E1, PLEKHG5, ACBD6, UGT8, TEX28,
PLPP6, SARS2, C15orf40, HERPUD1, PAQR3, PRKAR1A, CSNK2A1, ARAP2, SDSL, BMI1, SELENOS, SARAF, PNMA1, OTUD7B, XPO1, SLC20A1, RIOX1, SEC16A, ADA2, EDNRA, HOXD12, PXMP4, CD55, PKIB, RAD54L2,
ZNF710, YTHDF1, WAPL, CDK20, EDC4, LRRC3C, PLXND1, IRAK3, MAPK9, SCML4, TAOK3, ZNF652, GSS, CUEDC1, HMBS, UMAD1, B3GALNT2, DPH6, IDI1, YIF1A, LRCH1, NBL1, BLMH, CTHRC1, PTPN22,
TMEM52, TUT7, ZNF576, SERBP1, EFL1, ICE2, CLEC2B, BUB1, FAM161A, CCDC13, JAK3, ADH1C, NUBP2, TSFM, CCL27, FKBP5, USP53, NBAS, COMTD1, IFT57, SYF2, ZNF407, ALG12, DENND4B, INO80B,
NR1I2, RANBP10, NUDT22, CDR2L, IL2RB, SYCP2, PFKFB4, PLSCR1, HAVCR2, TBC1D32, UFM1, BAZ2A, CENPS-CORT, NRAS, ZBTB24, ACOX3, KIF23, LNX2, TRAJ5, RBM42, TNIP1, PEX1, MAGEF1, RAB10, CCT8,
SOX7, FYB1, ZFPL1, MICAL3, LYPLA2, NGDN, RENBP, CDK13, PPIL4, KIFC2, CDH15, WDR91, ZSCAN23, ZC3H12A, DEPDC5, QARS1, TTC19, B4GALT2, ARSD, ACKR4, UTP20, OXLD1, SNX32, MTERF4, PHETA1,
DDX60, EYA3, TRAPPC6B, TAF6, PTCD1, SF1, SIX5, KIF4A, ERH, RCC2, ZNF35, RUSC2, RNMT, EFR3A, TMEM33, SHLD3, YKT6, CHRND, MMP24, EXOC8, ANKRD16, SLC35C1, CARD9, TATDN3, RGS1,
LRIG2, FIP1L1, RBM15, CALU, OXER1, OR2AG2, SYK, RNGTT, ARPC3, PPARD, YIPF3, WWP1, VPS4B, GCFC2, ADGRG3, OR52W1, TMEM82, IER3IP1, GNPDA2, PDCD6IP, NAXE, SOCS2, CA11, TSC22D4, RNPS1,
HINT3, SHC1, IGSF22, AKR1D1, MRFAP1L1, PRMT5, POLR3K, TESC, EMC4, CCDC7, CD177, BBX, DHCR24, ZNF92, GEMIN5, PHF8, CELF6, SHMT2, SCYL1, EXOC7, DNER, PIGX, RNF182, ZNF276, TMEM160,
LYVE1, ATAD2B, GPT2, POLA2, CNPY2, ZNRD2, EAPP, FUS, ARRDC1, CCDC59, ACBD3, NRF1, ADAMTSL5, ARHGEF18, PARS2, ZKSCAN4, ARL15, MAVS, VCPKMT, ALDH1L1, CREG2, CENPE, PMPCB, AMER1, PTGR3,
METTL21A, PLEKHF1, PRR5-ARHGAP8, DENND2D, CASP10, EXOSC7, HDLBP, TRAPPC13, TP53INP2, EPHB3, MTA3, USB1, DGCR8, SIDT2, DNASE2, LRP5L, MRPS35, NCOA4, GOT1, XKR7, ENTPD7, PSMA1, ERCC6L2, RPS6KA5, RPS21,
MS4A6A, PITPNA, WIPF2, RCN1, DMAP1, SPRY1, TRIM52, RPRD1B, COMMD6, ANTXRL, TMEM184C, COX16, ANAPC1, SNX13, TMIGD2, PLEKHA1, KMT2B, NRIP3, MEFV, CCDC28A, LARP7, DEK, SLC26A2, USP9X, POLK,
RAD21, MAP3K5, RPL37, NUCB1, SRP9, CDK9, MAN2C1, CBX5, TMEM182, CFAP107, INO80B-WBP1, PIGP, PERP, SMPD1, RNF167, UBE2C, ZFP91-CNTF, C4BPA, ZBTB34, USP54, PPM1H, PPP4C, STMN3, SIRPB2, PEBP4,
RIDA, CTNS, CLK1, STK10, CD79B, CEP85, ZFP14, PPP1CC, GRIN2C, RPLP2, MRPS34, UBA2, CLECL1, ULK2, CNTD1, CBX3, RABL6, RNASEL, FAM167A, ATOH8, EIF2AK4, HSP90AA1, AZI2, ME1, DDX46,
SAP30BP, RPA2, IFNAR1, PYGB, TMEM263, BRI3BP, RAB32, CORO6, CYCS, SMC1A, C3orf80, CD320, MYSM1, SLC44A3, MTOR, LAMP1, RNASET2, UBE2V1, RASA2, ARL5A, CFAP96, VGF, PLAU, SETD3, TBL3,
PRRG4, CD300LF, WNT7B, OVCA2, HEBP1, TRIB3, IFT70B, TAMALIN, CNP, DHX8, CHCHD6, MTDH, SLC9D1, KLF6, RNF208, SEPTIN6, IFNGR2, MTG2, PPAN, NOL6, MRC2, SMPD3, CTCF, COL16A1, P2RY14,
KRT36, JPH2, WBP11, ATP6V0E2, SGSM2, GOSR1, RASA3, MPC2, KLHL5, VPS45, GAS7, FGGY, MED8, GCG, SPEF2, MTHFSD, ZNF697, PPM1M, ATF7IP, SMC1B, ALDH3A2, PMF1, RCSD1, PELP1, CATSPERE,
GLG1, EIF3A, H1-4, FNDC3B, CHMP1A, HMGB1, SYCP2L, SCYL2, SEPHS1, C15orf62, RGS9, EVI2B, PALS1, SLC44A1, ZNF71, LRATD2, ZNF217, LHX4, COX17, SLC17A7, PRDM4, ZNF10, F2RL3, PITHD1, EVL,
LSM4, SP1, TSTD2, COG7, RERE, BET1L, EMC3, HNRNPLL, CHD1, MT2A, SH3GLB1, C5orf34, RAB4A, SLC31A2, ZNF189, SPTLC2, ANKZF1, NF2, RBM10, BAZ1A, AEBP1, ATP6V1E2, CYSRT1, PHF23, GON4L,
ZMIZ1, DAD1, CSF3, LAMTOR5, IFT54, OSER1, HOXA13, CD300H, SECTM1, SLC41A2, COX10, TMCC2, CHRNA5, MCM3AP, ADAMTS7, KANTR, IL5RA, CLDN6, FGD4, MCM6, NUDT9, KCNJ5-AS1, PLOD3, ZNF142, NCBP2AS2,
ZNF786, KLHDC2, CCDC82, OR52B4, AGTPBP1, ITM2A, DSCC1, OSBPL11, TOP3B, H2BC5, YTHDF3, CBFA2T2, RAP2C, TEFM, SH3BP5L, WDR97, DVL3, ZFYVE1, SHROOM4, SERINC1, ABHD11, CDIPT, MEIG1, STAT5A, SYTL3,
PROK2, BBS2, LHB, RTN4, ARHGDIA, CCDC88B, CWF19L1, C1orf52, MED30, DEPDC7, MINDY4B, PCDHGB1, MRPL52, TEDC2, TGFB1, FBXL17, AMHR2, ZNF497, LIN7C, METTL26, GALE, PGK1, GPR155, ADNP2, CA2,
FAM120C, PAN3, SRM, GPR68, CD6, DCAF1, DENND1B, ECH1, FGF7, FOXF1, MED26, ZFP36, RABGAP1L, NDRG2, ZNF416, AFMID, P2RY2, ETV5, ORAI3, BCL2A1, ZNF277, TIMM17B, RPF2, ERBB2, CKAP5,
TBCEL, ACTR1A, SORT1, ARHGAP19, IMMP2L, NAA60, GTF2A1, ZNF670, P2RX5, SCD, FBXL8, GPR180, PDCD10, MZF1, CTDSPL2, RAB13, DCSTAMP, MARCKSL1, ERG, ZNF549, LEO1, LRRC53, RAVER2, BCAS4, CYB561D1,
NUDT4B, KLHL17, PPP5C, INO80C, NXF3, TBXA2R, MRPL14, KNTC1, MYO1F, PPP1R15B, RAB39A, MBD2, FOXJ2, MRGBP, COIL, GDF5, PACS1, MERTK, NOAZFP, PDZK1IP1, FGF19, TSC2, DLEC1, ZNF827, ARAP1,
CNTFR, GOLGA7, PHF7, ASH1L, XRRA1, PRPS1, NCOA2, KIF7, CHPT1, RPL6, USF3, ZNF235, RCHY1, TMEM165, KDM5D, PROCR, COX11, INTS6L, HLTF, OR10J1, CTU2, NTNG2, ZHX2, PFDN5, BIVM-ERCC5,
UTP11, AAMDC, IFI35, MAZ, MMS22L, FST, ARHGAP45, RIBC2, HAUS1, IFNB1, TYMP, SCN5A, COPB2, CYP20A1, MAPK7, RAC2, CPXM1, SOCS5, FOXK1, ARMCX3, MCUR1, IL32, REEP6, EXOSC5, DPH5,
DLGAP5, ITGAV, EAF2, SNF8, SCLY, ARHGAP4, CAMK2N2, MPV17L2, PCNX3, RNF40, FAM162A, VPS33B, CBLL1, ABHD12, DSE, SPIRE1, TMEM106B, TMEM151B, DYNLT5, SYNGR2, NDUFAF1, CD248, CDC50A, DNAJB2, DERL2,
H2BC13, CDKN2B, KCTD6, SSBP2, MISO1, KLHL18, MORN1, DOK7, UAP1, ZNF354B, YPEL3, FBP2, PFKFB3, OTX1, PTPRE, NOS3, C8orf58, EEF1A1, TMEM175, ZYG11B, DOLK, KIAA1958, CRYBG3, SEC24B, SNIP1,
GLUL, FAM124B, CCDC61, RABGEF1, CC2D2B, PM20D2, H2AC7, TRIM14, ALDH9A1, FAF1, SYN1, AKAP13, AQR, STEAP3, TMEM242, BRAF, NDUFB3, KAT2A, APOBEC3C, NOPCHAP1, ZNF343, YBX2, DOLPP1, LRRC58, G6PD,
REEP3, STYXL1, TBC1D10A, YY1AP1, ANAPC16, ACTR5, PGM2, NONO, SPACDR, SELENOV, NCOA7, DBT, IL18, RALGAPB, FASTKD5, TBP, PIM2, ATXN1, TXNIP, AGAP2, MAP4, RUNX3, NECTIN1, CCNL1, EXOC4,
TSNAX, EXOSC10, HPS5, LOXL3, PLXNC1, CNOT2, TRIM7, ZNF670-ZNF695, CIMIP5, TSG101, RAB33A, PROSER2, SMIM12, PWWP3A, CD163, VLDLR, PDCL, DRC2, FAM111A, RAB27A, GDF9, LRRC41, CRYZL1, GNAT1, SCIMP,
RNF11, ZSCAN21, ACBD5, EXOSC8, ARFGEF2, UNK, PHKG2, MT1H, ARL4A, SLC13A2, PPTC7, SRGN, CCT7, RIOK1, BRCC3, BICDL1, UBE2G2, RBBP5, WDR38, MBOAT1, NAT9, CIB2, CMSS1, ARV1, KSR1,
ENDOV, FBXO38, LXN, DCTN1, PDE12, LMBR1, SUGCT, TMEM181, UBE2M, ZNF775, CFAP184, TFDP2, ZNF736, NNAT, ATPAF2, UFD1, WDR4, FANCD2, MRPL43, KIF15, ANXA9, SLC22A4, SIVA1, IDH3A, TMEM178A,
PCOLCE, NPB, BLTP3B, MRRF, FANCB, CASC3, CNIH1, VMAC, ZSCAN26, PTMA, CLDND2, NAT14, FBXL14, OBSCN-AS1, FNDC10, PLS1, MRPL34, DIO1, GHITM, DNAL1, MYL10, BSDC1, CXCR1, CMTM3, USO1,
GYG1, UBR3, DHRS3, IVD, PSIP1, FAM43A, NOA1, MTMR11, MVK, MKLN1, UQCC1, IFT172, MED31, ZNF226, ZDHHC17, FOXH1, ATL2, IBTK, BAG4, TCP11, DIS3L, RSL1D1, GLCCI1, VPS26A, CCDC62,
PURB, TENT4B, M6PR, PSMC5, KCNG3, TM2D3, ACAA2, MTERF3, ZNF582, FAM120AOS, ACTR1B, VAPA, AGFG1, MC1R, TULP3, COG3, SDF2L1, TBC1D2B, TRIM25, MIEN1, PPP1R3B, MDM2, ERMP1, H3-3A, MAD2L2,
RBFOX2, CSNK1D, PRICKLE3, XRN2, PLAG1, PIN4, LMTK2, CCDC169, FAM53C, ANKRD23, RAD51C, GPR132, RAD1, SGK3, ESRP2, SNX4, NPR1, PCYT1A, MT1G, KIAA1191, ELOVL5, PSENEN, VAPB, HDAC10, HPN,
HPS6, TREX1, TRIOBP, ZNF234, COG2, SLC12A8, KMT2A, TMTC4, NR2C1, KNL1, FKBP10, STC2, CDK5RAP2, CPN2, EIF3G, RHOG, ZNF846, ANKRD13C, MOB4, TACO1, TRIP13, TFG, SLFN12, FRRS1, BARD1,
TFF3, MRPL44, DNAL4, TRADD, EMP3, PDCD7, PGBD3, KDM3B, CDK11A, ACD, LPCAT3, PDHX, RSU1, LIG3, WDR11, KLRK1, COA7, MRPL3, UBE3A, EEPD1, DNAJA1, RASL11B, RNF114, ILRUN, TIPIN,
METTL2B, PRKAR2A, NFKBIA, XKR8, PRKAG1, PDRG1, CLCN6, UGGT1, SLC25A37, CCDC146, C17orf100, SLC25A39, PHACTR2, GLS, ARSA, KRTAP12-4, NAPG, NUMA1, PNPLA6, ZMIZ2, CHRAC1, GPSM1, PLK4, PSMD3, MAP4K5,
BLVRA, PSCA, GASK1A, ZNF281, LRRC47, CASZ1, YAP1, SRP54, RTL8A, SPARC, PIK3R2, SLC35E1, APC, DLX2, KCNH4, GPR25, RPS11, SLC11A1, PVR, ALMS1, CTTN, PNPLA1, MAP2K2, CTBP2, LIG4,
PHF5A, MTERF2, MED18, MSX1, PARPBP, GLYR1, GPR19, TROAP, ISG20L2, ZNF589, TTC31, ADIPOR1, MED10, CLN6, SMG6, JOSD2, CFAP410, ABHD10, LANCL1, WASHC4, PODXL2, SS18L2, KIAA0408, GPC6, ESD,
MAPKAPK5, PMEL, TPP2, SPNS1, IL21R, RSPH6A, SAP30, BICD1, TEX12, ELOF1, LMNB1, DUS1L, FIMP1, RNF19B, TAF1C, FOXC1, ZNF783, LRRC40, LRP4, SLC7A6, COLGALT1, NYAP1, SIGLEC7, FYTTD1, SNRPD1,
DCTD, TIMM8A, HK3, STX10, SGMS1, TRGV10, AHDC1, ADAP2, SLC39A11, ZFP91, ANKRD33, ZXDC, UBA1, POP1, SIRT7, PNKD, AMPD3, STAT1, CASP9, PPP6R3, PRRC2C, TARBP2, ZNF414, PRPF40B, MPI,
ORC3, TBC1D25, HDGF, RAB20, DNAAF1, MOCOS, ZNF764, ST3GAL1, PNMA8C, TRIM13, KDELR1, KIAA0825, COX7C, FAM20B, PRKCE, RIBC1, INCA1, APOA2, ZBTB48, PANX1, CCDC14, OSBPL8, RBM19, CFAP53, PPIA,
NOL10, RBM22, H2AC25, ZNF572, ODF2L, GLRX5, STX7, UNC5B, SPRYD7, MARS2, SIGLEC14, SLC35D1, ZNF75D, ATP5ME, ANAPC10, NBEAL2, MTAP, DCP2, RET, CLASRP, WDR70, MAPK12, EXOSC9, SSBP4, PAQR9,
CHLSN, ADI1, TSNARE1, F2R, DUSP22, ARL5C, GPR65, PLEKHF2, KRR1, PYCR2, BOLA3, ARPC5L, OR52K2, FBXW8, RHBG, IL17RA, NUDT1, EMC2, TTI2, HSDL2, MPST, DZIP3, HCFC1R1, MAEA, SNRPA1,
APOBEC3B, KIF16B, HOXA6, GNB1, ICMT, CLEC12A, JADE1, ZNF552, SLC22A5, CIMAP1C, ZBTB35, MAP4K3, ECI2, KDM1B, EXTL1, CASS4, FDX1, MYO18A, RNF44, HAUS3, TMBIM4, SPNS2, EPC1, CTIF, UPF3B,
PTCRA, TNKS, DEF6, TMEM271, RTN4IP1, APPL1, OLFML3, USP14, GAN, TK1, ZNF394, PRAG1, CIDEA, IBA57, GABARAP, EMD, THAP3, QSOX1, LTV1, EEFSEC, IMPDH2, NFATC1, HSD17B6, DDX18, ZNF32,
CCDC39, PURG, APOL6, FASTK, PKN1, TELO2, FAM3A, ZC3HAV1, CD70, EIF4A1, TRAPPC5, ASDURF, LIG1, AVIL, AKNA, RIOK2, MICOS10, DUSP12, ODAD3, RNF227, CDK17, COL9A2, PPIH, TBC1D9, VAMP1,
FADS1, POLQ, IL2RG, CDC25B, NDUFS6, PELI3, IGF1R, ALKBH5, DOP1B, TRUB2, BCL9L, MON1B, GCN1, RAB38, SH3PXD2A, SF3B1, CLSTN1, IFT22, PPCS, PPP1R13B, AARS2, LTN1, GOT2, POLA1, AQP11,
MIMS1, SLC25A18, TBX2, ZUP1, CARF, KLHDC3, TRIM32, RNF144A, FGF16, ZNF558, TRNAU1AP, PEX26, C5orf52, HNF4G, FGF1, SHANK3, LAMP5, TACC3, APLN, TCERG1, RAB11FIP2, GRK5, CPEB2, ZNF385A, CFAP97D2,
WDR18, DERA, ARHGAP1, ESR2, SEMA3D, CEBPZOS, TCAF1, PPOX, GK, FZD2, NIBAN1, DRAM2, RBM4B, TP53RK, KLF7, BLACE, OSBPL1A, GBGT1, EPB41L2, GEMIN6, SMURF2, PGRMC1, MAPK8, AVPR2, TGFA,
TRGJP1, ZSCAN20, SASS6, CENPI, SART1, B3GALT6, MRPL49, SLC24A1, EXOC3L1, HBP1, DUSP5, NUDCD3, CD37, RABL3, ZNF649, RNF185, LHPP, THUMPD3, AURKAIP1, SCYGR6, SEC61A2, ELL2, SCRN3, PSMD6, H2BC26,
GPATCH3, ANKFY1, WDR5B, SUPT5H, KCTD19, CD300A, MTF1, TOP2B, GLB1, ZNF398, DDX50, PARVG, UBE2Z, ALS2CL, FBXL20, ARFIP2, SNRPA, HOXA11, EEF1AKMT4-ECE2, VPS4A, SLC12A2, GBP3, PJVK, CPSF1, C9orf78,
PLCH1, HMGN1, TNS2, TRMT6, PHLDB1, ZNF668, MRPS7, HMGN4, YARS1, PSMG1, AUNIP, H2AC20, TNFSF11, SRSF1, ZNFX1, SH2D6, FABP6, MTR, ZNF280C, SLAMF9, ACAP2, KIAA1549, NSRP1, PGBD5, ZNF551,
PIGM, SURF1, CRY1, JUND, MMP8, FBXW9, BLOC1S4, HOXA10, ZNF684, SLC39A5, ATP6V0A1, MARCHF5, HROB, UCHL3, SERPINB2, CYTH1, FBXW4, B4GALT3, COP1, PIM3, TTC21A, SEMA4A, NRL, MZB1, MEX3A,
CD3E, BTRC, TM2D2, WDFY4, NOC2L, USP49, SLC25A45, NCR3LG1, MYL11, MYL6, CHUK, SCAI, ZNF672, XKR9, SLC16A11, SLC20A2, PI4K2A, ANKMY2, CD300C, BIRC5, CXCL8, TSLIG2, POMK, ARPC4, RPL17,
CEACAM3, ELF2, RELA, GTPBP3, SLC25A22, ZNF331, SFT2D3, SCAF4, SSC5D, AKAP8L, GBP5, PDAP1, ATF7, MOCS3, NOB1, CLDND1, PCNP, FAM219B, NUP50, POLR1F, MTIF2, FBXL13, RPL23A, CTDNEP1, CIPC,
TGDS, ATP5MG, RNF6, GNB2, GPBP1, DOP1A, RNF113A, GALNT1, CHAT, SRRM2, MDH1B, RPL21, CALML4, LIN52, CYTH2, PTPA, ETS2, C15orf61, SAA1, SLC2A4RG, CREBRF, MCEE, TNPO1, PRPF38B, PAK2,
TRAJ59, RNF168, AP1G2, PROCA1, TMC6, C19orf48P, GRK4, C2orf92, ANKRD22, WDFY1, TIMM10B, CEBPZ, GSAP, PMAIP1, EPHX1, KYAT3, ARMC12, DEPDC1B, RFX1, PPP1R3D, TAF3, SERPINH1, MTMR6, MAT2A, MEX3D,
ATOH1, NHLRC4, EEIG1, AHSA1, STARD7, EML6, PABPN1, EEIG2, ITGB1, SLC23A1, DDX47, ARK2N, COMMD3-BMI1, TSPAN4, TMEM140, UBE2Q2, POLR2G, BANP, COX5A, ZNF438, GSTZ1, URB1, SAMD11, GIPR, STAU1,
TRIM4, UBE2D4, PIK3CA, MOB1B, AP4B1, FCAMR, RB1, IL1R2, LACC1, ZNF639, EARS2, MYLK3, TNFRSF13C, IPO8, AP2M1, GLI1, ZBTB18, APOOL, CPA6, NUBPL, CXCR4, CLCN3, SLC66A2, RGS18, TUFM,
SPCS2, TIPE2, COPG2, IL1B, NFIL3, ZFAND5, DDX20, ELOB, CYP46A1, SLC16A14, ANO6, ZNF799, DIS3L2, MAP3K13, ATP6V1A, TULP4, SAT1, ZBED3, CHCHD1, SCML2, TXNDC12, BORA, RYK, SRP19, CALCOCO1,
DNAH3, PHKA2, SH2D3C, PPP1R14B, TRAJ53, AKR1C3, KATNB1, TPRG1, USP43, CRBN, BTK, APOBEC2, MED29, IQCN, SNAI3, SH3D19, TOR2A, SUGP1, RAB31, ATP8A1, REXO1, LGALS9, CCDC148, NUP205, BHLHE41,
SPACA6, PPFIA4, RRAS, ABCA3, TTC9, SLAIN1, PDE8A, INO80E, KRIT1, IMMT, ADGRG7, TFB1M, ZNF585A, MDN1, CCR1, SETDB1, POLE3, DOHH, KAT6B, KIF13B, NOLC1, VCPIP1, LEPROTL1, RPL28, RPL5,
UBALD2, TMEM9B, CCDC85A, TSLIG1, NLGN2, ADAMTS6, PYGL, C1orf232, EIF3B, PI4KB, SAV1, PPDPF, LIF, PDGFB, TMEM218, WDR47, ZNF703, USP8, LRRC63, E2F4, CWC22, PKM, STX2, MMP25, ICAM4,
MTX2, AGO2, RNF145, JUNB, ZNF283, MYO1B, GPBAR1, PREX1, IFNLR1, ITGA4, RNASE3, RDH10, ZNF333, OARD1, RP9, ZNF440, MAP4K1, TAS1R1, ZFR, EMILIN2, NHERF1, RCCD1, WDR5, ZNF709, DARS2,
ZBTB6, TRAV36DV7, LEMD2, ONECUT3, RPL3L, CLEC7A, PMVK, ERAL1, VCAM1, MARCKS, NFRKB, BTNL9, GLI4, TUBB4B, RIOX2, ACY3, C16orf54, SEMA6C, DEXI, ACAD10, GPR146, SERPINI1, SH2B2, HOXA9, CD34,
SYTL1, ANLN, SLCO1B3, CNOT12, DACT3, LIN37, MEGF9, WDTC1, PSMB6, DEMA1, STARD3, ELOVL3, PLAAT4, ACO2, TIE1, TRDJ1, TMEM203, DERL1, ZSCAN32, RRAD, LUC7L2, BPTF, SMARCC1, TUBG1, CSGALNACT1,
DPCD, FBXO8, USP39, TBCC, SUPT20H, ECSIT, FAM53B, CEP57, SDF4, SMARCA5, MRPS31, CBX8, PAQR7, S100A8, PLRG1, SMAD5, CD8A, GNS, ABCC4, FBXO36, TMEM186, NCK2, FOXP2, SENP7, CCDC191,
UBE2D1, ANKRD50, CDCP2, PHF20, ING2, FAM227B, REN, OTUD6B, FAM149B1, ACADS, ATP11B, MAGED1, PXK, PWWP2B, BATF, STARD5, KLHL32, EDF1, MMD, GARS1, HPCAL1, NME1, TUT4, HIGD1A, MYNN,
MAML1, PANK1, ZBTB16, KANSL2, C8orf33, NT5C2, CDADC1, ARPC2, H2AZ1, KDM3A, SATB2, ELK3, MTFR1, CYP2R1, ZNF148, PIK3CG, LRRC8A, PTEN, MDM4, DGAT2L6, PAX5, SETD1A, TMEM63A, C20orf96, ISOC2,
IL10, MXD4, HOXA1, NOP58, TMEM119, SCAMP2, DIPK2A, SNX30, CPNE7, TXLNG, SLC8A1, METTL3, CRLF3, STPG2, LORICRIN, RNF146, TMEM223, GEMIN2, ANAPC4, H1-3, BST2, LNX1, CRELD2, RDH14, PCMTD1,
RAC1, CBX7, ADGRD1, HDAC11, TMEM208, POLD4, ABLIM3, C11orf71, MYO6, CRACD, PRTG, CRTC3, STUB1, TAS1R3, VPS54, ANKRD49, CASP7, COL27A1, NEDD4L, PTPRU, SUN5, PINK1, ACO1, ZFTRAF1, SCGB3A1,
IGBP1, GEMIN7, RSBN1, RPL41, NAA30, TPH2, CD93, DCLRE1B, LRFN4, UBA6, TNFSF12, TLR4, PIKFYVE, PSMG2, PAX3, PACSIN2, POLRMT, ESAM, TOR4A, DHX58, ZZEF1, PGS1, ZFYVE21, SPTBN5, PTPN1,
PIF1, CR1, ZC3H15, ALKBH3, LYAR, B3GNT2, IER5, RTF2, EDN1, KHNYN, VPS25, HES7, RTN3, GARNL3, RINT1, ASF1A, METTL5, SIGLEC8, CAAP1, POLG2, EXOC1, IFRD2, INAFM1, GMPPB, AKAP10,
BPNT2, LONRF1, FKBP2, DLL3, TRAF1, BRICD5, TSR2, RANGRF, ATP6V1E1, HECA, MAP3K6, CEP104, SLC35B3, RNF14, CPED1, SPAG5, LOXL2, DRC10, KAT2B, PSMC3, SMIM10L1, ZNF397, MAP2K5, CCDC122, BLCAP,
CEP192, ZNF638, RIF1, AGRN, MND1, QTMAN, MAT2B, AP1AR, SYMPK, PLAGL2, PFN2, CEPT1, FFAR4, TRAM2, C20orf203, FHIP1A, RORB, ACP2, RBMX, UBXN2B, FABP5, SCML1, PPP2R5C, ERVK3-1, GSTM1,
ZBTB37, SERINC5, ELP5, GUCD1, PPM1K, TRMT10A, ATG3, DROSHA, LMTK3, MCM9, DMAC2L, RNF187, ARMC10, TBC1D24, NDUFB10, RPL14, GDAP2, MICOS10-NBL1, SLC26A11, ZCCHC10, PTGER1, ZNF57, BRK1, UMODL1, AGT,
PRELID3B, NUDT6, TMEM120A, CIAO2B, RAB40C, MSH4, AUH, TXLNB, LSM11, BCL3, HAAO, ZFP1, LRWD1, ADCK1, RHBDF1, UBE2I, VMA12, CDKL4, PPIC, GAPDH, RPL8, RBMX2, FERMT1, EID1, C2orf15,
SP3, VAC14, THAP6, WDR1, ALDH2, TMEM239, POLH, LARP4B, ENG, MED16, ADCK5, CDCA2, SPIDR, TNKS2, DNASE1L3, RHOU, TM7SF3, NBPF1, CCDC25, ZNF260, SLC5A5, MUS81, RARA, ACTA2, LZTR1,
MMP26, PIGY, SLK, CTBS, TESK1, PICALM, PSEN1, HSPA4, ACOT11, DRG1, BZW2, SPP1, STXBP1, PHYKPL, UBL5, HUS1, SPTA1, HNRNPUL1, PRIM1, ZNF275, SKI, NCBP3, CNBD2, FASTKD4, TAX1BP3,
TMBIM6, EVC, WAC, DCBLD1, XYLT2, NXPH3, KAT7, ADRA2B, BET1, STIM1, TSPAN18, TJAP1, LIPT2, SAXO2, TOMM6, FDPS, H2BC9, PRDM10, TCEA1, RRAGB, OAZ1, PARL, CSNK1A1, S100A1, ADAMTS10,
MACO1, MFHAS1, H2BC15, CYGB, PEX12, OPN1SW, ACAT1, HNRNPL, NEDD9, ITGB3BP, MRPL51, TAGLN2, SDK1, URM1, C5orf24, USP1, S100A4, RGS12, MTFR2, CPLX1, GTF2F2, ALCAM, SLC19A2, PUS7, DMWD,
GLB1L, CST7, AARSD1, MRPS9, SEC61B, ARHGAP26, H6PD, VTI1A, FBXO4, FERMT3, HNRNPC, BAIAP2L1, ENPP4, PCDH7, GLT8D2, COA3, LRP12, TZMP1, DUSP23, IQGAP3, SIPA1L3, KLRG2, CKLF, CA14, GLCE,
LIN7B, CRIPAK, SNX3, PDGFC, AFF3, ACVR2B, LCN8, TTC4, BMP2K, VPS37A, SGF29, FFAR2, LASP1, ZNF17, NMUR1, CISH, DNAJC12, ASCC2, AMACR, TBR1, RACK1, PPM1D, SWI5, IFT81, CSTF2T,
ZNF594, POGK, TBC1D10B, PIP5K1B, CXCR3, CDT1, JRKL, TIGD7, CLNS1A, CRAMP1, WBP4, VAT1L, LAS1L, DNMT3A, SPI1, DCUN1D4, MITF, STAT5B, WDR53, AAMP, ORMDL1, RPS14, SMYD2, C4orf33, FAM114A1,
TOM1L2, PIDD1, TWF2, KCNE3, PTBP1, NSMCE2, FOXM1, FARS2, C4orf36, ZNF346, SIPA1, DECR2, FKRP, IFT74, STMP1, SLF2, CDC123, TRIM41, SKP2, RAB21, DISC1, NOP14, SLC17A9, TRIM2, MITD1,
TRIM44, LAMP2, SACK1D, RAB8A, USP46, KBTBD3, ELP1, HLX, MRPL2, WDR75, FDXR, TRAJ61, NR2F1, SRSF10, SETD5, GATAD2B, FAM187A, HLCS, TENT4A, KCTD9, PYROXD1, CDC73, ZNF212, SREBF2, CCT5,
ARID3A, MYL4, FBXL9P, PRPSAP1, GFY, TRAPPC14, TMTC3, UBAP2, PPP2R1B, RNF126, MBD4, SOWAHD, MTTP, DCTN5, ZNF93, KLHL22, ARFGAP2, DENND5A, PTH2R, CLDN1, COA5, POP7, CLEC11A, ADAMTSL4, SNAPC3,
TMX1, IKZF3, FAM234A, SBK1, POLE4, RIN1, DYNC2I1, RNF170, GPATCH2L, SBDS, POLDIP2, ROS1, SLC25A20, MOGS, SCAF8, SPOCD1, KCTD15, ZNF724, YPEL1, LRRC46, GNL3L, TBCCD1, DDIT4, DECR1, FBXO28,
PCDHA8, SPCS3, PRKDC, SMARCAL1, TPRN, FAM151B, TOB1, CAMTA2, NDUFA7, PRELID3A, CAMK1, OGT, GPRIN3, MAML3, FOSL2, COQ3, NOL8, TIMM9, ATP6AP1, EFHB, CFAP69, YPEL2, MEPCE, TEP1, RASSF1,
HNRNPM, IPMK, NANS, PSKH2, NOL11, FBRS, TLR9, HYOU1, CNOT11, RFXAP, GPR82, ZDHHC9, UTRN, CAMK2G, ZNHIT2, ULBP2, STARD10, PSMC3IP, SF3B5, SEC14L1, SDR39U1, PARP3, DGKA, PTPRG, PHLPP1,
UFSP2, KIAA0586, PIWIL2, PRPS2, BAP18, DHODH, LRRC57, EPRS1, IFFO2, GTF2H1, ZFP41, HNRNPDL, MGAT5, ZNF622, VMA22, TMBIM1, STIL, ELF1, FANCG, CDC34, ZNF385C, PKN3, AKT1, CDIN1, SPTAN1,
TRAPPC2B, EIF5, TEAD4, RTP2, TMSB10, LYRM7, METTL18, LMO2, C2CD2L, BLVRB, TMX2, ACTR3C, TRIM35, PCDHB2, VKORC1, VWA5A, CEL, KL, NFYC, C19orf12, DIS3, TRIM46, HINT2, STOML2, BCCIP,
RALGAPA2, FERRY3, ITGB1BP1, SUOX, FKBP7, PDE11A, TERT, FBXO11, NCR2, EOLA2, ERLEC1, COG8, LCMT1, MAP1LC3B, ITGAM, IL17B, TRIP6, NEMP1, GLIPR1L1, ZFYVE9, GGPS1, PLIN3, CENATAC, ENOSF1, HNRNPUL2,
CNN2, FRYL, PRSS45P, EHD1, RBM39, GRIPAP1, AVL9, STX6, UBTD1, DNAAF2, PIEZO1, TUBA4B, UTP15, SNRPD2, PNPO, MARCHF4, DNAAF11, CDK1, URGCP, AMIGO3, RNF26, DET1, CHAF1A, CEP350, CATSPERQ,
DRC3, SYPL1, DDX10, TMEM200A, ZNF200, SYT17, SH2D3A, IGKC, MCIDAS, KCNC4, CFAP57, RPL22, MAGT1, ASPHD2, HAUS2, TECPR2, SLC35E3, SELENOK, LNP1, ING1, NEDD4, PRKAB1, KLHL6, GNL2, HOOK3,
PHC3, KCNN1, ING3, BRD3, SRSF4, CAD, TMEM35B, MED24, MSRB3, INSIG2, HOXC4, MRPL20, OAS2, ESS2, RETSAT, CA3, ZDHHC4, SKA2, AAR2, PIGT, ZNF695, ANKRD42, MRPS15, F5, MBTD1,
NOM1, MTSS1, IFITM2, RAB29, RAPGEF6, HAS3, PTGS2, DAB2, BORCS7-ASMT, FAM174C, P3H1, HMG20A, MEF2B, VASH1, PPID, ATP2A3, PBDC1, SNX11, LRTM2, TXNRD2, GTF3C3, FAM222B, CEP83, PRUNE1, PDPK1,
ACADVL, PTOV1, MCAT, RPL18, QTRT1, PHB2, EIF4A2, SOX12, ABHD18, EIF2S1, KBTBD8, HNRNPAB, PUS7L, SOAT1, FZR1, RAB7A, RPN1, USP22, CCDC30, CES3, ID3, ERO1A, NUP88, NKIRAS2, RANBP2,
METTL14, CAMKK2, NFYA, NSMCE1, SLC12A6, ERVFRD-1, RGS14, MAPK3, EMG1, NOP56, TSPAN1, RPLP0, GRAMD1A, EHD3, PYURF, FAABTP, SSBP3, ZNF778, CNTRL, IL7R, EMC6, B3GLCT, RABGGTB, SIK3, SUMF1,
MEAK7, PNMT, MRGPRF, ATXN7L3, STYXL2, SLC4A4, ZNF830, WBP1L, COG5, IL12A, BMP8A, GZF1, UBR5, AP5M1, CRYZ, ALKBH8, MEIOSIN, CSNK2A2, DMXL2, TRAK1, NPTX1, ME2, AAAS, TRAPPC12, DENND4C,
FOXL2NB, LTBP2, PTPN12, SRP14, C2orf68, CDCA4, PCED1B, DHX29, GTF3C2, ACAD9, COL13A1, HES4, MTMR12, FBXL12, INTS14, FMR1, SPESP1, TSC22D1, RAD23A, EGLN2, HSPE1-MOB4, MTIF3, CXCR5, THOC7, ARL16,
ALG2, POGZ, MTREX, SMIM5, CIC, DNM1L, SPSB4, DLEU1, TEX30, PNRC2, PDCD1LG2, ZNF605, ZBED11, HERC6, HPSE, SLC35B4, EPHX4, GOLPH3, LCORL, FANCI, TEDC1, XYLT1, CYBC1, POLN, HS3ST3A1,
PAXX, RBMXL1, IDUA, MCRS1, PTPN13, CHAF1B, IL6R, SUDS3, TNNI2, SANBR, RADIL, C3orf36, USPL1, UPRT, CEP250, CHST13, TLR1, MAD2L1BP, PHF11, SFT2D2, ANG, KMT2C, SNRNP25, SYCP1, WDR6,
GYS1, DESI1, GZMA, INPP5D, ARL14EPL, ST6GAL1, SIKE1, PARP4, MRM2, COPS6, KRI1, GUF1, P2RX6, IKBKG, POLI, ZNF593, PPP1R14C, C19orf73, PRRT3, AHCY, LYSMD1, CLCN4, ZNF487, BRCA1, OGDH,
STXBP2, FLT1, CXCR2, BCL2L11, SAMD15, TMEM42, FKBP15, VPS29, IFFO1, TTC3, SRR, MRPL4, PLPP7, REPS2, ALDH4A1, CFAP36, PREB, MCEMP1, NUBP1, ABRACL, PLD6, ZRANB2, ARHGEF1, MICOS13, NEURL4,
AGPS, TMF1, EXOC2, GNB4, ERMAP, GSK3B, UBE3D, CYLD, LRRC27, PCGF3, RITA1, MVD, FJX1, XPNPEP1, TMC7, SLX9, PRELID1, DRC12, TRDJ3, RWDD2A, RAD51AP1, XAB2, CTDSP1, ARL6IP6, PHB1,
CHURC1, PGAM5, DRAM1, GAS1, CAPZB, TTYH3, KMT2E, APP, SLC16A2, EXOC3, RBX1, ZC3H12D, SEPTIN7, TSPAN13, LDLRAD3, CNOT7, FGD2, NSUN2, ARL3, NAA38, RABGGTA, CDCA3, FAM174A, TGM2, APOE,
PDZD9, GATAD2A, EIF2S2, USP42, BARX1, THBS4, SMCHD1, PRKCB, CRISPLD1, WIPF1, BLTP1, GALNT10, TMED7, BCL2L12, NCAPG2, METTL23, ELL3, RBAK, TBATA, ATRAID, DESI2, CKAP2L, MSN, SYNM, DCAF7,
ATMIN, SECISBP2L, MANBA, ARL5B, SLC3A2, ZBED4, SRP72, DPY19L3, LY6K, OIP5, FKBP9, SRF, KCMF1, DDX27, DHCR7, LIMK2, AUTS2, SLFN13, PSMD7, PARP11, ZNF821, TEX22, ATP6V1F, ANKRD18A, KLHL36,
SMCR8, DNASE1L1, MCMDC2, TMEM135, UGP2, INTS1, NME9, PPP1R16A, GPATCH11, SOS2, NOP16, CCDC138, ZDHHC16, NEK8, SH3BP1, RHOT2, YBX3, IL19, SERTAD1, S100A12, ARID2, TCF24, SLC6A6, SDE2, WNT1,
FGFR1, FYCO1, TIGD4, TAL1, EPB41L4B, NUP133, CDC6, CDCA5, CHD8, LUZP1, SCAMP1, STRAP, NDUFB9, PNPT1, CDKN2AIP, TEX10, ZNF512B, ARMH1, CPSF2, ZC3H11A, MRE11, KRT80, TP53, SIK2, SUN2,
CCDC102A, RAP1B, E2F1, CCDC71, GOLM2, MSL3, SPRED2, BMS1, ZRSR2, EDEM1, ARFIP1, SEC24A, ACAP3, IL10RA, SMIM30, FMNL1, SH3BP2, FFAR3, TMEM221, WDR54, HEY2, GOLGA8B, TRPC3, ODAD1, HEATR5B,
GTF2F1, ZNF547, ZNF408, ELAPOR1, PROSER3, ADRM1, CDC16, MOSMO, ZNF768, LPCAT4, TXN, TRAPPC1, DORIP1, P4HB, SCMH1, BGLAP, PSME1, EDDM13, NMRK1, CSRP1, TNPO2, CGGBP1, PGAP4, SMUG1, ZDHHC6,
MLYCD, ATXN7L1, TAOK2, PSMD13, DOCK8, H2AC18, NGRN, STEAP4, OTUD3, ZKSCAN3, TNNC2, TMED5, TMEM67, HYAL3, EFHD1, SEC23IP, DCBLD2, STOX1, KCNK13, ERO1B, APTX, ADH5, NUCB2, AMIGO1, KCP,
HJV, LIAS, IL33R, RP1, PTTG1IP, PATL1, SNAI2, CCDC157, TONSL, HSPA6, FOXD1, CAMSAP2, MON2, UBN1, RGS10, UBXN10, SEMA6A, MAPKAPK3, TOMM5, HOXA3, UBE2G1, PRKCA, NIT1, JAG1, ROMO1,
ABTB3, BROX, FBXO34, CRADD, POLR3B, ARMC2, COG4, MORC3, EIF1B, PLEKHA3, UNC5CL, BTG1, AXDND1, TNFAIP3, CAVIN3, BTG2, AGBL2, MRPL42, SMAD6, FBXO5, TRGV8, LRP8, ATXN3, PRR11, ZNF579,
NUCLEOLIN, MXRA7, RASGRP2, TLCD1, ATXN2, COQ5, ALOXE3, P2RX4, DSTN, UBE2L5, CHST7, SKA3, RNASE11, UBE2W, RALGDS, RINL, UQCR10, WDR49, NUDT8, PIGZ, ARHGEF40, FAHD1, SRGAP1, USP34, MAD2L1,
C18orf54, CEP76, HTR1A, CARD8, ACTN1, PDS5A, INTS15, VCF2, ITGA10, CD1B, VANGL2, GCH1, YME1L1, GIT2, EML4, PARP1, PNISR, OGDHL, USP3, RFC3, SUMF2, PRRT4, PRM2, ST6GALNAC6, CCL19
